Organism: Homo sapiens
Source: KEA3, The Kinase Library library
Content: substrates predicted from peptide-array kinase motifs

Predicted substrates (789):
PAK3, GATA1, CCNYL1, OSBPL5, SUCO, SSH2, REM1, DTL, ERMP1, SLC20A1, MIER1, WNK4, NTHL1, EEF1G, BMP2K, PLXNC1, PPP1R12A, SCRIB, SRC, RAF1, HUWE1, MYPN, CROCC, DENND4C, MLXIPL,
ARHGEF2, MINDY4, RASAL2, PBRM1, PANK2, MYO9B, RPL34, MEX3C, DRD4, HAUS6, MAD1L1, LEMD3, ACIN1, DGKD, FOXN2, CDC25B, ZFC3H1, DGKH, DUSP7, KIF7, PLPP7, TJP1, STAR, VWA5B2, BICDL2,
MAST3, ARFIP1, CTR9, LRCH2, FAM91A1, RABEP1, KCNK9, BECN1, MRTFA, ATF7IP, MYO1F, KALRN, SNRPA1, MAP4K1, TMEM237, ARHGEF26, SMARCC1, MAP3K12, HCN4, GABRB3, MAP3K20, MIIP, EIF4G1, KIF2A, MAGI1,
RCSD1, RPS6KB2, METTL1, SPATA2L, PLEKHA1, PELI1, PNPLA6, PPME1, AKAP13, UTP20, UBR5, DYNC1H1, TRAK2, H2BC3, TRA2A, GATA2, SUPT16H, DOCK4, CHD1, TMEM214, MEX3D, DCP1A, ABLIM3, EPB41L4A, LBR,
LRP2, IWS1, TRIM33, HERC4, TRPV1, PRKAR1B, ARHGAP45, WNK1, EXO1, MYD88, KANK1, RREB1, SETD2, GANAB, OSBPL10, NAV3, MKI67, CFTR, MEX3B, DSP, PPP1R8, CALCOCO1, ARHGEF12, ATP2B1, RAP1GAP2,
SMAP1, NUFIP2, PKP2, PRR5, TMEM9B, PRDM15, CACNA1S, FAM117B, PIK3R5, NES, INTS3, INO80E, TMEM40, CPSF1, DRD3, KIF20B, FLII, PHETA1, SGPP1, MED14, KPNA1, BMI1, LATS2, ARL6IP4, KSR1,
VANGL1, MIDEAS, LRFN4, WDR62, NIFK, MORC3, RECQL4, ZBTB21, ARID4A, SELENON, PHF8, ADGRG1, URB1, DGKZ, PAH, NFX1, SCAF1, CDKN1C, KCNN2, RIPK1, ATL2, MCRIP2, SIPA1L1, HBP1, NR4A2,
SKP2, GRN, IRAG2, PLEKHA6, CNOT12, HEXD, AKAP17A, ADCY5, NUMB, FOXO1, GRM7, PAK4, SAXO6, PPFIBP1, SAP30L, ATG4B, MAPT, SOX9, SLC6A15, PTOV1, FOSL2, CACNA1H, TTF1, DONSON, SYN1,
MAST1, ZC3H14, CTNNB1, SBNO1, INTS13, SMCHD1, GRIN1, CDC25A, H1-3, ARHGAP17, PRKD3, NR4A1, NFATC2, PLK4, LIMCH1, DOCK7, PHKB, PYGO2, YBX1, ATOSB, ENAH, RBM15B, CCDC88A, TRAF6, URI1,
RPH3A, ZNF609, SCARF2, TIPE2, LRRK2, PREX1, PDP2, PLEC, MAST4, SGO2, RARG, PLPP2, PPP1R16B, PPP2R5C, TRIM17, ANKRD34B, PHLPP2, GHRL, PRR36, LASP1, KNL1, GPR15, BRCA2, TMX1, AEBP2,
DAB2IP, BCR, SASH1, ZDHHC5, TRIM22, DST, CDK12, RICTOR, MACF1, MLPH, BSN, CSF2RB, ARHGEF7, SLA2, BABAM1, SIK3, SLC20A2, ARHGAP23, CEP128, PDS5B, ATRX, CLEC16A, DMXL1, PCM1, PRICKLE3,
SF1, DCAF1, TRIM7, ATF1, SHROOM2, TOP2A, SALL3, IMMT, CORO7, WDR81, ELFN2, CASP9, SIPA1L3, SRSF10, PNPLA2, RASA4, CCDC88B, PCNX1, PNPLA7, LRCH3, SYDE1, ARID1A, RND3, DENND5B, SSB,
TWIST1, RASGRF2, PIP5K1C, NLGN2, CTDP1, LEMD2, GPBP1L1, EPB41L2, RAPGEF1, HMGXB4, KCNN3, ACSS2, MAST2, MUC16, REPS1, SRSF2, NCOR1, RBM12, SMARCAD1, YTHDC1, AFF2, LDB1, JAKMIP1, PIANP, VASP,
TBC1D30, CEP131, TMEM163, CCS, ERRFI1, MED1, TNNI3, RASSF1, SON, TMEM200A, ZNF687, RSBN1, CACNA1C, ASXL2, GLI2, AFAP1L2, KDM3B, SRSF4, TBC1D22A, PCDH7, RASA4B, DOK3, GPBP1, PHF20, PPM1D,
MED24, BAD, PHC3, KCNH2, RPL27A, TNFRSF11A, BRAF, PKD1, KDM5C, MAP4K5, UBE2O, ABCD3, GRIN2B, FARSA, CBARP, KIF1C, ARHGAP11A, CLIP4, ARHGEF17, MAP3K6, CAMKK1, LNX1, BPTF, RASD2, CHN2,
SLC38A12, PNKP, BRD1, ESR2, AGAP3, TJAP1, MTSS2, RBM34, TROAP, PFKFB3, NCK1, VGLL4, HIVEP1, SHROOM1, GPI, NBR1, NEO1, LYL1, TFAP2A, RTN4, EVL, MTCL2, MAP7D3, PIGB, EPS15L1,
SLC7A6OS, CREB1, SLC25A12, CHD4, ALDH1A3, DUS3L, CREBZF, CGNL1, RASAL3, EP400, CLIC6, LIMK2, CENPA, RFTN1, EPS8L1, HDAC7, GTF3C1, MATR3, GEM, APBA3, ABCB1, SAMD4A, CLK3, PRAM1, ETHE1,
UBA1, PTPN11, KATNIP, PITPNM3, GPSM2, ZBTB38, CEP57, BAHD1, PSEN1, SYNJ1, ZNF106, PTPRA, TESK1, DNAJC11, CEP170B, RRS1, SYNM, SH2D3A, SPECC1L, ADGRG7, ABCC1, ANKRD34A, LARP7, AK5, ABR,
NOL8, SACK1E, DENND2B, ORAI1, INCENP, MTMR14, SCAF11, PDE11A, SSH1, HOXB6, FTSJ3, RALGAPA2, LHX2, ZC3H18, RUNDC1, ADRA1A, SACK1G, PTPDC1, GARRE1, PHF3, OSBPL11, NFATC1, NSD2, ITPRID2, APTX,
CDK13, SNURF, NAV1, CDCA2, CHERP, SRSF11, APC, RIPOR2, DISP2, PI4KA, PPP1R3D, MCF2L, ZBTB11, SENP7, UBASH3B, ARHGAP39, SRRM1, USP40, ALPK3, PIGR, POLA1, FERMT3, POLR3C, TRERF1, FHOD1,
KAT5, BMAL1, MTSS1, DFFA, NHSL3, FGD1, JPT1, PKP1, IQGAP3, SMC5, ULK1, ZFP36, NIN, OPTN, ZC3H11A, SLC43A2, DLC1, PRKD1, TRPM7, MAP2, CELSR3, LRRC41, PHACTR2, MIS18BP1, PHACTR4,
SENP2, FOXP3, TBC1D10B, PATJ, BLTP3A, HECW2, MARK2, TUT7, CTDSPL2, BTK, SHKBP1, GTF2F1, TENT2, TOPBP1, ANKRD11, RBM15, XIRP1, KIAA1217, GIT2, SLC18B1, HSD17B11, KRAS, INAVA, PROX1, CASS4,
LARP4B, KSR2, SAMSN1, CEP250, TP53RK, SIPA1L2, FRMD4B, NR4A3, PHLDB1, ARID4B, SYTL1, NOP56, ARHGAP26, MYO1E, ZC2HC1A, PITPNC1, MYOZ3, KMT2C, UHRF1, REM2, MICAL1, CARD10, MYC, NOXA1, SLC9A1,
MCM8, GEMIN2, THRAP3, LRRC4C, MKNK1, PPIP5K2, MCOLN2, ZFP91, HDAC4, PRRC2B, PLCB2, DPH7, PRRG4, GPATCH2, FAM219A, LTF, WDR4, ZMYM4, RBM8A, IFI16, PREP, PFKFB2, ZC3H13, SOX4, CACNB3,
SNAI1, SRGAP2, PML, STXBP5, KIF3A, ITPKB, MKRN2, IRF2BPL, PCF11, DMWD, NEDD9, DUSP9, NCOA6, BLTP1, BRWD1, TNIK, GRK7, CD74, FBXW7, KMT2D, LATS1, MYBBP1A, H1-4, DSN1, RNF111,
SYNE1, KIAA1671, TNS3, PARD3B, ILDR1, TFRC, OBSCN, DDX54, COMMD3-BMI1, MEPCE, TAF15, FLNA, EHBP1, PDZD2, SRRM2, CPAP, ASAP3, KDM2B, PRRC2C, RAB11FIP5, SECISBP2L, RAP1B, CCDC125, ZC3H11B, EMSY,
SRMS, ALOX5, TXNRD3, TATDN2, PRPF40A, DOCK6, CTNND2, NHS, PRDM2, NR2C1, NOS3, ITGA6, TASOR, HERC1, ANKRD33B, NAV2, EP300, GAB2, CASR, USP54, ARHGAP6, AFTPH, SNTA1, MYBPC3, DIDO1,
NFATC4, KDM3A, NADK, CABLES1, EBAG9, SORBS2, ESR1, METAP2, DOT1L, SPN, SPEG, ARHGAP21, DENND4A, CIC, RARA, CAMKK2, TCOF1, PRPF38B, PABIR1, CELF1, SFT2D1, RFX5, SASH3, MYO9A, UBE2J1,
IRF2BP1, DEPDC5, PPM1H, CAMSAP1, BOD1L1, PLIN1, SH3RF3, DAP3, RHBDF1, MGA, PPP1R13L, JAKMIP2, MISP3, HOMER3, MAP7D1, SMARCC2, TESPA1, OSBPL6, PRP4K, NCOR2, GAS7, PDCD4, GOLGA5, RBM12B, TESK2,
UVRAG, RGS18, SCML4, ATXN2, RBM17, KATNA1, DMD, LMNA, MEFV, FAM53C, PI4KB, GRAMD1B, SCLT1, SLC39A11, RAP1GAP, MAP1S, ALPK2, ATXN7L2, PPP2R5D, MLLT3, SBSPON, NCAPH, ELFN1, GALNT5, NFKB2,
PARP8, BAG6, CHD8, WDFY3, TASOR2, GAS2L1, CAAP1, FAM53B, FBP1, MVD, IRF2BP2, USP21, ZNF212, TLN1, NOP2, HDAC5, BAZ1A, TCF20, MTF2, IQCE, GTSE1, EHBP1L1, PHF14, DAAM2, BRD4,
RASGRP2, ZNF318, HIVEP2, PTPN7, LARP1, AFF4, ARHGEF5, R3HDM1, SYMPK, INF2, JMY, PLEKHA2, OSBPL3, MICAL3

Kinase: PRKD2 (protein kinase D2)
